Organism: Macaca mulatta
Source: Gene Ontology annotations
Aspect: biological process
Evidence codes: IEA electronic annotation

Genes annotated directly (2):
- DYNLT1 (dynein light chain Tctex-type 1): involved in, IEA
- IFIT1 (interferon induced protein with tetratricopeptide repeats 1): involved in, IEA

GO term: intracellular transport of viral protein in host cell
The directed movement of a viral protein within the host cell.
Identifier: GO:0019060
Synonyms: intracellular transport of viral proteins in host cell; intracellular viral protein transport
Parent terms: is a symbiont intracellular protein transport in host; part of regulation by virus of viral protein levels in host cell
